superficial stratum of Ist
Mus musculus (genes given as human orthologs), Harmonizome dataset Allen Brain Atlas Adult Mouse Brain Tissue Gene Expression Profiles

Set type: tissue
Association: gene-tissue associations by differential expression of gene across tissues
Measurement: gene expression by in situ hybridization

High expression (481):
PRR16, RAD21, C19orf38, CATSPERG, ZFP28, ZBTB44, CSRP3, CSF2RA, CFAP184, ATP2B3, MROH9, NEK3, COMMD7, USP18, LIPK, MRC2, CECR2, TMEM64, PRKAG3, CIP2A, C3AR1, CRYGB, CAD, SPECC1, TAMM41,
GSTCD, ADGRG6, OPTC, MMP10, KLHDC7A, EFNA2, NR6A1, MAD2L1BP, SUN3, CLPSL2, SHROOM4, C6orf118, EN2, HUS1, MAP3K6, SLC26A11, KLK10, IQCF5, NINL, OAS2, ZNF638, EIF2B1, ME1, SLC47A1, SLC6A20,
CSF3R, STX18, CYB5R2, ANKRD53, UVSSA, RHOH, BTNL9, DOCK5, TBPL2, GIGYF2, UGT2B17, ZIC3, C1orf185, PHTF1, PIGN, KIF22, NEK2, OR51D1, SGF29, RPE65, LOC730159, LTBP4, SLC6A12, APOH, CFAP119,
BMP5, COL1A1, TXNDC2, DHX35, C12orf56, TMEM260, SLC30A8, SMC2, MMP21, DKK1, C4orf36, ITIH2, XCR1, BMP2, CENPI, PMS2, PALLD, UBE2L6, OR13D1, WDFY2, POU4F2, PLAT, VGLL1, SULT6B1, TSTD1,
NHEJ1, COL1A2, ZNF711, NID1, C7, MBD3L1, NLRC3, PHF8, TUFT1, RP2, SLMAP, SACK1C, MAGEE2, CITED1, ARL9, SLC16A9, PXK, GAREM2, PCDHGB3, PAPOLB, CARD11, GATA4, AP5B1, PARP12, NUDT2,
RAD54B, EIF4A2, BNC2, ZNF397, ADAM30, FAM221B, MYL2, RBM39, ZNF526, SYCP1, PLD4, BATF3, FOXD1, ZNF219, ZC3HAV1, JHY, MCAT, TAS2R31, WASHC4, RRP1B, ABCA1, DECR1, GSAP, CEP128, MYF6,
PEDS1, SPIC, RPP25, DNMT3L, ARMC12, PRDM11, LCP2, UPK2, PNPLA3, LRIG3, HEPACAM, CFL1, PTPN21, OR1M1, POU2AF2, METTL16, IRX4, RNF111, ANXA1, KITLG, OR4K2, CHGB, BMP8A, AIRIM, EFCAB9,
CENPU, SLC16A3, COL4A6, ACSBG1, SEMA7A, COL18A1, LHPP, KCNQ1, CKMT2, MAP3K14, WBP2NL, INSM1, FCGRT, LRRC19, MAP7D3, CST5, MOCS3, VSIG10L, SH3BP2, PAX5, TSPO2, STK35, ARPC5L, CD37, BNIP5,
MAD2L1, PLXDC1, WNT5A, OR8I2, CCDC14, FABP4, PLA2G4E, ROBO3, TMEM174, RECQL, POLG2, MLPH, CTRB2, PES1, ABHD15, SLC38A11, MXRA8, THRAP3, ANKRD44, LGSN, FTO, SUN5, PABPC1L, PTPRC, PARP10,
RPGRIP1L, IL24, COXFA4L2, H2BC18, AMZ1, NKAIN1, ARSI, UBE2C, PTPRM, EFCC1, PDXP, KNL1, SLC16A7, TIMP4, DRC5, IFNA4, MRO, LEMD2, ASTN2, ST8SIA6, GPR137C, PTH2R, ERRFI1, SPATA46, CD93,
GLDN, PHLDA1, KLHL42, IRX1, BCLAF3, XAF1, MMP27, CFH, ITGB7, EXPH5, POR, OASL, KRT39, ARHGAP5, TAAR9, KLF11, FILIP1L, LRRC25, KCTD19, ITPRIPL2, ITK, PRSS58, CST6, WNT5B, CAVIN1,
TLL1, POLR3GL, ODF2, CD14, CASQ2, S100A6, FAM151B, TESPA1, CKAP5, HPSE, OTUD6A, CSE1L, TAF4B, LHX1, CEP76, DIPK2A, HAS3, LRRIQ3, PEG3, SERPINH1, RASA3, GRID2, THEM5, APPL2, KCNMB2,
ATXN3, ZNF583, RIPOR3, POMT1, WDR44, PLAG1, LGI4, FGF7, GNG13, ACOT2, PHACTR3, PDCD2L, KIF27, UBALD1, PSME2, HTRA4, NEUROG2, SP110, TEP1, PCP2, PNMA3, NEUROD1, TJP2, WRN, DMRTB1,
TCF7L1, MRRF, CLEC4M, VSX1, S100A14, HBEGF, SMIM1, B3GNT5, AP1S2, NPHS2, PRSS57, LOC100507656, MCOLN3, KCNK5, METRN, EMILIN1, RDH11, C16orf90, IL18R1, PARP14, HEATR5A, MYBPC3, HTRA3, SIMC1, PRMT2IP,
MMS22L, ANG, SOCS4, ALDH7A1, ZNF473, RPS6KA1, PTH, CPED1, LRRC75B, ST3GAL2, ZBTB49, CD300A, MYO1F, OTUD6B, ORAI3, GPR39, PTPRR, H2BW2, CCDC125, GDF10, NOS3, TACR2, DGKK, SLC16A11, SLC4A4,
BHLHE23, TBX4, EFEMP1, TXLNG, PDCL, VSIG4, OCA2, SYNDIG1, SLC12A3, MYO1H, ZNF12, GJA5, TERF2IP, PDE5A, ZIC2, SPINT4, SPINT1, AEBP1, UPP1, MYOC, FAM107B, RPS20, CNR1, C15orf61, MYO15A,
RBM8A, RRAS, ATN1, MYADML2, ZNF551, CUTC, DRD5, B3GALNT2, MAX, MON1A, PRM3, KRT27, LY6G6D, C1QTNF2, FERMT1, ZBTB39, TSKS, TRAM1, HECA, PFKFB1, EPB41L4A, EPG5, RNF207, ZKSCAN1, ECM2,
SLC9A3, SLX4IP, EPHB1, SLC22A4, FN1, ZBTB46, IGFBP2, CCPG1, CLDN17, UBD, C1orf21, ATP2A3, SPAM1, CNOT6, REG1B, UBAC1, CHRNE, GRAP, SOS1, C1orf50, NID2, LAMP2, RLIG1, CYTH4, NMI,
CLSTN3, SLC1A3, PUS10, TREH, RRN3, CPXM2, POU4F3, MSH4, PRKG1, ARHGAP31, STAP2, SMPDL3B, TBC1D5, ZNF189, OR2T1, CCDC121, RHOBTB1, SVEP1, AGK, ASPG, SP6, HOXC9, P3H2, ARHGDIB, ZNF48,
ASRGL1, PAQR6, OR51A7, LAPTM4A, MCMDC2, CDKN1B

Low expression (440):
MZF1, ASB14, CCDC185, KPRP, SFT2D2, IFIT1, PUM1, CETN3, FAM53A, IZUMO1R, BCL3, ELF4, PYROXD2, LYPD4, TLCD2, ZC2HC1A, TARM1, REG1A, TAF12, BAIAP2L2, OTOR, SLC75A1, OR4C45, SMIM23, PLIN1,
CNMD, SPN, SULT1C2, SLC35D2, EAF2, CRPPA, SPATA24, TM7SF2, SLC35B3, MACO1, GPR61, PRPSAP1, ADAMTS6, ABCB4, C10orf62, BPIFB1, CDA, GSTM1, SPACA9, PRPF40B, SLC5A8, SLC10A1, PALB2, CXorf65, PTGS2,
PTRH2, C22orf23, BMP1, PHOX2A, SLC25A32, FANCD2OS, KRT84, DLGAP5, TBXT, IGSF1, PRKAB1, CCNJ, ACMSD, PLAC8, APCS, ALKBH8, VPS4A, ACAP2, HOXB3, MRPS23, FBXL6, LRRC30, YBX1, TPP2, LILRB3,
TNN, PRAP1, MYL6B, ADRA2B, CDKL4, SPATA31G1, AUNIP, POC1A, USP53, BHMT2, CEP70, UFL1, BRME1, CPA5, TEX46, PON3, KRTCAP2, GABPA, FOXF1, STIL, HSD17B14, CLCA2, MYCL, ZSCAN12, TMEM62,
XCL1, NIPSNAP3A, FANCG, MICU2, TMTC3, THUMPD1, ZC2HC1B, ARL15, TYRP1, MCM4, RNF186, OTULINL, OR10V1, SH3RF3, SALL3, EBPL, ZNF395, ZNF488, TGM5, ENTREP1, F13A1, IL6R, TRAPPC3L, NEURL1B, YES1,
SIPA1L3, WDR86, MIER2, GEMIN5, TBC1D32, NRM, DEPDC7, GP6, MNX1, TEX44, CD300LG, SAMD4B, NODAL, CACNA2D4, RD3, SRD5A3, GAS2L1, LOC100130301, IBA57, MYO5B, NXPE4, OR1S1, NR5A1, TRIP13, OR13C8,
MRPL30, RIOK1, IGSF6, EMX2, ODAD3, HMGXB3, RAVER1, DDX3Y, HS3ST2, XPNPEP2, CCDC134, TSSK4, CXCL16, RAD54L, CDC42BPG, LPXN, TBC1D8B, GPR62, LYPD3, SYCE1, COQ8B, WFDC5, PLAUR, SYDE2, SLPI,
TLR1, TMEM121, CD5L, ITGA1, MB, LAT2, ZDHHC21, C4orf51, SIM1, CENPN, TMEM120B, ZBTB21, FANCI, CCDC117, DNAH9, LAMA4, ARL6, COL6A6, AZIN1, ADAM11, SCN7A, MOCOS, FCF1, P2RX2, SPATA13,
OR4M1, SNTG2, GPRIN2, EXOC7, PPIL1, DUS4L, UTP18, GFRAL, ARHGAP25, HEY1, POLD4, GTF3C5, INIP, KLRB1, TMC4, MYL12B, MARCO, PGLYRP3, IL18BP, UTP25, GRHL1, EMILIN3, TMEM52, ZBTB2, NR2C2AP,
STX3, HSD17B10, SMCO1, CETN2, BBS10, MTX2, SHISA2, NOS2, CCDC54, C2CD4C, SHC4, TONSL, CHEK1, PPIL6, ALPK3, OR8D4, CYP17A1, EOMES, EPS8L1, SNX8, PRSS50, ARPC5, PPP1R2, TTLL9, GLTPD2,
ZNF865, CIMIP5, FABP3, ZFP3, ANKRD28, PSAPL1, TBC1D10C, IRF8, LGALS12, PRRX1, ANAPC13, CCDC57, MAP9, C6orf141, FMNL3, TLX2, MRGPRX2, B3GNT3, SPINK8, ALOX5, NIN, ACVR1, SOCS3, CREBZF, CHMP1B,
ANKRD46, MSH5, ANKRD29, ENGASE, TMEM209, MTMR6, OR9Q1, C4orf33, ADAMTS10, ADGRG4, MFSD2B, C20orf173, RCOR2, PPP1R3A, GPR6, PID1, LIPT1, MAGOHB, ATG9B, PIRT, KDM4D, EDEM1, GALNT7, PYY, TMEM237,
SNAPC2, ERI1, TSEN34, CNGA4, UPF3B, LRRC8D, TSTD2, TMEM273, RBM4B, RABGAP1L, MUSK, ANGEL2, NOTO, LSM3, EVI2B, TGM6, FOSL1, AR, PKN2, ADAMTS18, OR10Q1, AANAT, KRT82, SRBD1, UTS2R,
MRPL38, EXTL1, ADAM19, TRPM5, L3HYPDH, MYRIP, OBSCN, NFATC2IP, CFAP52, RIOX2, NANOG, CASS4, LIMD1, LRRC55, NEURL2, C5, CADM2, VWA5A, AQR, SPRTN, KIF11, PTBP2, KLHL15, RHOC, SOCS6,
HTR7, ZNF559-ZNF177, IFT56, PLA2G4F, HAUS1, NAALAD2, TCFL5, MYOT, BCL2L12, NADSYN1, BCORL1, USP12, EHF, MR1, CFAP251, CMPK1, BIRC5, AKNAD1, KCNH6, MOV10L1, PATE2, MIS12, SLC24A5, TFR2, S100A8,
IQCE, PHF6, ZNF579, ALDH3B1, ARPC1A, HES1, TTC12, ISY1-RAB43, OOEP, DNAJC17, NEK5, CCNL1, CHRNA1, PDC, NDUFA7, KLK7, LSM1, SCN10A, HEBP2, CTDP1, CCDC71L, RNF121, MRGPRG, GPR19, TXN2,
PARD3, APH1A, VHL, RINL, TMEM248, SLC22A3, MATN2, MCTP1, HTATIP2, OR4K1, POLDIP3, DMRT1, ALG6, MORN5, CEACAM19, GIMAP8, GPR143, MSH2, LEMD3, PAK6, NUF2, TNPO3, CTSS, MRPL50, SHC1,
IP6K2, KLHL26, MTIF2, CDCA7, RIPK3, GLT6D1, MAMSTR, XIRP2, CSNK1G3, CLDN9, TSC2, SMG8, FGL1, PAG1, MANSC4
